# checkpoint

Organism: Homo sapiens
Source: Harmonizome dataset GeneRIF Biological Term Annotations
Set type: biological term
Association: gene-biological term associations from literature-supported statements describing functions of genes
Measurement: association by literature curation

Genes (389):
TSC1, PARP1, AURKB, TUFM, SPINK7, UHRF1, TERF1, DDIT4, SIRT1, CDKN2A, AURKA, HELB, TIMELESS, MYBL2, TWIST1, ILK, TOP2A, PARL, KCNJ1, CDC14A, GADD45A, APLF, PML, MAPK14, YWHAE,
TICRR, RAN, CDC25C, RIF1, FCGR2B, SETMAR, SGO1, VTCN1, COPS5, MUTYH, CDKN1B, MCL1, NSMF, PPP5C, FAAP24, CDH1, CENPI, CENPE, PIAS1, CCNG2, STRAP, VHL, MIR16-1, TLK1, BUB1B,
RB1, SLC2A9, XPO1, CFLAR, RFWD3, NEK11, SNCG, MCM3, MDM2, MCM4, ZWINT, SNCA, PRKDC, TP53, CBL, FANCM, MIR106B, WRN, KAT5, KMT2A, TNFRSF1A, CHEK2P2, SOD2, DUX4L1, PIAS4,
RECQL, MDC1, PIK3CG, RPS6KB1, FOXM1, STMN1, NBN, TRIP13, RAD9B, MAPK3, LATS1, MIR574, TNF, SMC3, STK11, HTRA2, MTOR, HOXB13, CDT1, GNL3, NUP153, MIR28, WEE1, PPM1D, TIPIN,
IKBKE, RAD1, AURKC, SMARCB1, PIK3CB, HSF1, MAPKAPK2, RALGDS, DNM1L, SERPINA3, KIF11, CLSPN, GDE1, NEK6, UTP3, HMGB1, RBBP8, LAT, PEBP1, YWHAG, FOXO3, MAPT, TP53BP1, MSH2, TTK,
SIAH1, BIRC5, ZBTB17, TTI2, DMD, CCNB1, GTSE1, WWOX, PRMT1, CDC45, UBD, BRAF, STAT3, CDC27, EIF2AK2, MRE11, SKA3, ANAPC10, TSG101, CDC6, ISG15, MIR15A, CHFR, SYF2, CHD1L,
CDC7, PRP4K, RNF8, MCPH1, CDC14B, CDKN1A, AKT1, SPAG5, KDM5B, ANAPC1, ATM, SKA1, ARR3, NEK9, MCM2, IK, SKA2, CDC23, DNM2, BID, CDK9, IFNB1, IFI16, MYCN, APC,
CKS1B, FANCD2, CTBP1, CINP, SOX7, MIS12, TREX1, MAD1L1, ZW10, PTPN11, CCNA2, KLLN, BRCA1, IDO1, UBE2C, GMNN, CHEK1, CD274, MAPK1, KLF4, ATRIP, SLX4, STARD9, DBF4B, MCM7,
LMAN1L, PDCD4, BRSK1, FHIT, MYC, CDC5L, RPGRIP1L, PRAP1, PCNA, CCNK, DDB1, CDC25B, NEK1, CDK5RAP3, TPR, GLI1, MTBP, NEK2, TACR1, SLC12A2, TRIB3, ANAPC15, FYN, BUB3, AIM2,
PLK1, DELEC1, H2AX, TAF7, ASF1A, SAT1, PCMT1, MIR371A, RAD50, MAD2L1, KLRA1P, TIGIT, BTRC, LIMK2, RAC1, DNMT1, PTTG1, TP63, TLR9, NABP2, SEPTIN7, CDCA5, CDK2, LMAN1, HSPA5,
RPA4, AXIN2, DCLRE1C, HUS1, EXO1, RHOA, MC1R, POLH, CDK5RAP2, TP53I3, DTL, DMC1, HAVCR1, SPDYC, RAD51C, CHMP4C, PDCD1, TGFB1, CSNK2A1, CDK4, TNFSF10, UPF1, PRPF4, HSP90AA1, ERCC6L,
HRAS, INCENP, TOP3A, FOXN3, PBK, PDS5A, TERC, CEBPA, HIPK2, ERP44, UBE2Q2, TSC2, UIMC1, CCNE1, SMC1A, BBC3, PLPP6, TP73, NPLOC4, DIDO1, DCLRE1A, PTEN, ABL1, UFD1, ADRB1,
USP17L9P, MTA1, SCD, CDC25A, CUEDC2, USP39, DYNC1LI1, SPDYA, MCM10, TOPBP1, RAB6A, CENPA, E2F6, PALB2, DBF4, HAVCR2, MAPRE2, E2F1, SLC7A11, CHEK2, TAC1, CDKN1C, APEX1, MAD2L1BP, TNFSF13B,
POLK, POLDIP3, PRKN, HASPIN, ZFYVE19, PKD1, AP2M1, XAF1, GPC1, DCLRE1B, MAPK8, VPS4A, DDX4, AR, PGR, MAN1A1, BRCA2, BRIP1, BUB1, NLRP3, CCL1, FBXO6, RPA1, CDK1, RPS6KA3,
EGFR, PINK1, RAD9A, VCP, PPP6C, CKS2, SFN, PPM1G, PLK2, BTG2, LIG1, SMG1, XPA, SKP2, RAD17, RPA2, AGER, RIPK2, PTPA, SF3B2, CUL4A, BCL2L1, RAD18, PER3, LYN,
CDC20, RAF1, KNL1, ABRAXAS1, CCND1, KNSTRN, CD226, NDE1, TAOK1, FANCC, ATR, NFKB1, NDC80, SPDL1
